Organism: Mus musculus
Source: miEAA, GO Annotations indirect mature

microRNAs (2):
mmu-miR-19b-3p, mmu-miR-26a-5p

microRNA set: negative regulation of vascular associated smooth muscle contraction (GO:1904694)
